positive regulation of protein tyrosine phosphatase activity (GO:1903615)
Homo sapiens, miEAA, GO Annotations indirect mature

microRNAs (8):
- hsa-miR-1238-3p
- hsa-miR-3198
- hsa-miR-335-5p
- hsa-miR-4309
- hsa-miR-4464
- hsa-miR-4653-3p
- hsa-miR-4748
- hsa-miR-670-3p
